Organism: Homo sapiens
Source: ChEA3 tissue library, circulatory
Content: genes co-expressed with the factor in samples of this tissue

Co-expressed genes (299):
RNF24 RUNX2 HYCC1 SLCO3A1 VCAN ATXN1 PAQR5 GOLM2 TMEM167B BICC1 RAB31 CACNB4 ZNF605 BMPR1A SH3PXD2A BEND6 FAM231D LNPK DACT3 MTX3 RSPH3 MINDY2 CCDC91 PHTF2 ZNF419
PLCE1 THAP6 GPR135 MR1 MDFIC TTC39B ZNF655 CTBS FRS2 IL1RAP CYP1B1 CHST6 PLAGL1 DYRK2 TRAF5 GK5 ARHGAP42 DENND2B DTWD1 COL3A1 UBE2W STAMBPL1 NF1 DNAL1 RNASEL
MAP9 PLEKHA2 SNX30 ZNF621 CCDC102B CCN4 DOCK7 FER1L5 DENND1B EML4 TCTN1 WDFY2 DPY19L3 PDE4C S100PBP SPRED1 TTPAL ZNF558 NR3C1 SRGAP1 ZNF397 SLC35D1 EEIG2 FSD1L ZNF439
NOTCH2NLA SGTB GLIS3 NHLRC3 GXYLT2 BEST1 PRKG1 GPR155 TMEM167A UBXN2B CYP4V2 PRKAB2 TEAD1 COL6A3 C2 YAP1 PYGO1 LMBRD2 RAB11FIP2 ZEB2 DNAJC24 EDNRA RGS17 PAK3 KCTD18
ADGRE2 RP11-191A15.4 THBS2 ALDH1L2 AC008810.1 AL135745.1 HECTD2 ZNF26 SLAIN2 RBPJ VDR FBXL18 VLDLR SLC35A3 CLEC7A WFDC1 ZNF844 FAS ZC3H8 ANTXR1 USP8 TGFBR1 PIGB BCLAF3 ATP6AP1L
IGHA1 SCGB3A2 SRGAP3 CD47 S100Z PLA2G12A CACNA1D ABAT YIPF4 S1PR2 GPC6 IGHGP ATP8B4 RAB23 HNRNPA1P29 ZNF432 CLIP1 ADAMTS14 MSX1 FAM168A CDK14 ZNF773 DOK6 FAM106A KIN
SGPP1 TTLL7 PRRX1 HACD4 PDZD8 TIMM23B TLR7 CDKL5 ITGA1 PARP8 SPON1 TTC3P1 LGR4 GPR137B SLC2A5 IGLV1-47 CALD1 CLHC1 TRIM4 MAML2 SLC30A4 PARD6B MAP3K2 METTL6 CH17-224D4.2
NEK1 SERINC5 SLC25A16 TPTEP1 IGHV4-4 KDM1B MON2 DOCK11 ASAH1 PPP3CB UMAD1 PPARA SLC22A15 SSPN IGLC1 PEAK1 RYR3 DAAM1 COL15A1 NPL PUS7L PRELID3BP8 PHLPP2 VGLL3 KCNE3
ZNF788P MAP3K13 CYBB RP11-44M6.3 GPR63 RPS20P20 HSPA12A LYZ HSPA4 BIVM CD38 NAIP HLA-DQA1 ZNF470 ZFC3H1 CSGALNACT2 GSAP SOAT1 GANC BOC DHFR2 SLC13A5 GRAMD2B HLA-L PFN1P2
MAPK10 MARCHF1 COL1A2 SERTAD2 FNDC1 PDE11A BHLHE41 PURA CERKL STK3 NBPF1 NOTCH2 GSDMB IGKV1-16 MYSM1 FAM227A SGPL1 KCND3 TERF1 RP4-682E18.1 NCOA2 OSBPL8 LRAT IGLV3-19 CCR2
SLC25A37 COL10A1 NHS MXRA5 DRC9 MAGI2 DGKI DSE VMP1 GTPBP10 SIGLEC15 PRLR IGHA2 WDR31 GMFB PIGFP2 ZNF440 RP11-504P24.3 RRP15 TMEM167AP1 TRPS1 ZNF780A PRDM6 SCAND2P RIPOR2
BTBD9 TAB3 IGLC2 ADAMTS2 DMXL2 TPH1 SHANK1 PDGFRA SPECC1 FAM151B GSG1 TBL1XR1 IGHV3-33 DNASE1 MFSD1 TSHZ3 SPRED2 RHBDD1 IGLV1-40 PCNX4 RP4-569D19.5 CCDC8 GDPGP1 KLHL33

Transcription factor: RUNX1 (RUNX family transcription factor 1)
